Organism: Mus musculus
Source: Mouse Genome Informatics, Mammalian Phenotype annotations of single-gene genotypes

Genes whose perturbation gives this phenotype (7):
- Cdh5 (cadherin 5): Cdh5<tm3(Cdh5/Ctnna1)Dvst>/Cdh5<tm3(Cdh5/Ctnna1)Dvst> PMID:21857650
- Ptgdr (prostaglandin D receptor): Ptgdr<tm1Sna>/Ptgdr<tm1Sna> PMID:23624557
- Pgf (placental growth factor): Pgf<tm1Pec>/Pgf<tm1Pec> PMID:12150967
- Nr4a1 (nuclear receptor subfamily 4, group A, member 1): Nr4a1<tm1Jmi>/Nr4a1<tm1Jmi> PMID:24485460
- Kit (Kit proto-oncogene receptor tyrosine kinase): Kit<W-sh>/Kit<W-sh> PMID:23624557
- Crhr2 (corticotropin releasing hormone receptor 2): Crhr2<tm1Jsp>/Crhr2<tm1Jsp> PMID:10742109
- Robo4 (roundabout guidance receptor 4): Robo4<tm1Kzh>/Robo4<tm1Kzh> PMID:18345009

Further genes annotated to more specific terms (60):
Med1, C4b, Gsn, Axl, Myof, Ace2, Aqp1, Gpr17, Angptl4, Rag1, Cav1, Nr1h3, F2r, Prss57, Acta2, Adm2, Pdgfrb, Serping1, Plvap, Eogt, Pros1, Cysltr1, Timp1, Cbs, Zfp185,
Id1, Mmp9, Esam, Mmrn2, Pecam1, Ndp, Ramp2, Crim1, Aggf1, Lrp5, Cttn, Ptgs2, Syde1, Trpm4, C1qtnf5, Vldlr, Ins2, Krt1, Nos3, Bmpr2, Ltc4s, Gas6, Ankrd17, Esm1, Prss34,
Tacr1, Nt5e, Dpp4, C3, Plac8, Gulo, Adora2b, Lcn10, Ngf, Hmgxb4

Phenotype: abnormal vascular permeability
anomaly in the ability of the blood vessels to permit the passage of substances such as fluid, heat, or gases
Identifier: MP:0001619
Parent terms: is a abnormal blood vessel physiology
Child terms with annotated genes: increased vascular permeability (45); decreased vascular permeability (18)
